# LINC01668

Organism: Homo sapiens
Source: Enrichr library lncHUB lncRNA Co-Expression
Set type: genes whose expression correlates most with the named gene across public RNA-seq samples
Resource: https://amp.pharm.mssm.edu/lnchub/

Genes (100):
- ABCB5 (ATP binding cassette subfamily B member 5)
- ACCSL (1-aminocyclopropane-1-carboxylate synthase homolog (inactive) like)
- ADCK1 (aarF domain containing kinase 1)
- ADIRF (adipogenesis regulatory factor)
- ALX1 (ALX homeobox 1)
- AMDHD2 (amidohydrolase domain containing 2)
- AP5B1 (adaptor related protein complex 5 subunit beta 1)
- ART5 (ADP-ribosyltransferase 5)
- ASB11 (ankyrin repeat and SOCS box containing 11)
- ASCC2 (activating signal cointegrator 1 complex subunit 2)
- BCAT2 (branched chain amino acid transaminase 2)
- C10orf90 (chromosome 10 open reading frame 90)
- C12orf76 (chromosome 12 open reading frame 76)
- C16orf96 (chromosome 16 open reading frame 96)
- CA14 (carbonic anhydrase 14)
- CABLES1 (Cdk5 and Abl enzyme substrate 1)
- CAPN3 (calpain 3)
- CCDC140 (CCDC140 long non-coding RNA)
- CEMP1 (cementum protein 1)
- CHAC1 (ChaC glutathione specific gamma-glutamylcyclotransferase 1)
- CITED1 (Cbp/p300 interacting transactivator with ED-rich tail 1)
- CLCN7 (Cl-/H+ antiporter 7)
- COMT (catechol-O-methyltransferase)
- CRTAC1 (cartilage acidic protein 1)
- EFCAB5 (EF-hand calcium binding domain 5)
- ELFN1 (extracellular leucine rich repeat and fibronectin type III domain containing 1)
- EXOC3 (exocyst complex component 3)
- FAM174B (family with sequence similarity 174 member B)
- FAM53B (family with sequence similarity 53 member B)
- FLYWCH1 (FLYWCH-type zinc finger 1)
- FNDC10 (fibronectin type III domain containing 10)
- FZD9 (frizzled class receptor 9)
- GAPDHS (glyceraldehyde-3-phosphate dehydrogenase, spermatogenic)
- GLMP (glycosylated lysosomal membrane protein)
- GPR143 (G protein-coupled receptor 143)
- GSTM4 (glutathione S-transferase mu 4)
- GYS1 (glycogen synthase 1)
- HACL2 (2-hydroxyacyl-CoA lyase 2)
- HSD17B14 (hydroxysteroid 17-beta dehydrogenase 14)
- HSPB2 (heat shock protein family B (small) member 2)
- HSPB2-C11orf52 (HSPB2-C11orf52 readthrough (NMD candidate))
- HTR2B (5-hydroxytryptamine receptor 2B)
- KCNG2 (potassium voltage-gated channel modifier subfamily G member 2)
- KLHL30 (kelch like family member 30)
- LGI3 (leucine rich repeat LGI family member 3)
- LRMDA (leucine rich melanocyte differentiation associated)
- LRRC39 (leucine rich repeat containing 39)
- LRRN4CL (LRRN4 C-terminal like)
- MACROD1 (mono-ADP ribosylhydrolase 1)
- MGAT1 (alpha-1,3-mannosyl-glycoprotein 2-beta-N-acetylglucosaminyltransferase)
- MGAT5B (alpha-1,6-mannosylglycoprotein 6-beta-N-acetylglucosaminyltransferase B)
- MLANA (melan-A)
- NARF (nuclear prelamin A recognition factor)
- NAT9 (N-acetyltransferase 9)
- NDUFV3 (NADH:ubiquinone oxidoreductase subunit V3)
- NFKBIL1 (NFKB inhibitor like 1)
- OCA2 (OCA2 melanosomal transmembrane protein)
- ODF4 (outer dense fiber of sperm tails 4)
- PAX3 (paired box 3)
- PIN4 (peptidylprolyl cis/trans isomerase, NIMA-interacting 4)
- PIP4K2A (phosphatidylinositol-5-phosphate 4-kinase type 2 alpha)
- PIR (pirin)
- PKNOX2 (PBX/knotted 1 homeobox 2)
- PLA2G2F (phospholipase A2 group IIF)
- PNMA3 (PNMA family member 3)
- PNMA6A (PNMA family member 6A)
- PPP1R37 (protein phosphatase 1 regulatory subunit 37)
- R3HCC1L (R3H domain and coiled-coil containing 1 like)
- RAB38 (RAB38, member RAS oncogene family)
- RASGRP3 (RAS guanyl releasing protein 3)
- RENBP (renin binding protein)
- RGS12 (regulator of G protein signaling 12)
- RGS20 (regulator of G protein signaling 20)
- RTTN (rotatin)
- SLC1A6 (solute carrier family 1 member 6)
- SLC6A17 (solute carrier family 6 member 17)
- SLC7A4 (solute carrier family 7 member 4)
- SLC7A8 (solute carrier family 7 member 8)
- SNCG (synuclein gamma)
- SNX31 (sorting nexin 31)
- SNX8 (sorting nexin 8)
- SOX1 (SRY-box transcription factor 1)
- SOX10 (SRY-box transcription factor 10)
- SPACA1 (sperm acrosome associated 1)
- SPATA20 (spermatogenesis associated 20)
- SSU72 (SSU72 homolog, RNA polymerase II CTD phosphatase)
- ST3GAL4 (ST3 beta-galactoside alpha-2,3-sialyltransferase 4)
- TBC1D16 (TBC1 domain family member 16)
- TBX2 (T-box transcription factor 2)
- TINAGL1 (tubulointerstitial nephritis antigen like 1)
- TMEM200C (transmembrane protein 200C)
- TNFRSF14 (TNF receptor superfamily member 14)
- TRPM1 (transient receptor potential cation channel subfamily M member 1)
- TSPAN10 (tetraspanin 10)
- TTC23L (tetratricopeptide repeat domain 23 like)
- TYRP1 (tyrosinase related protein 1)
- UPK1A (uroplakin 1A)
- UPK2 (uroplakin 2)
- UPK3A (uroplakin 3A)
- VPS53 (VPS53 subunit of GARP complex)
